Organism: Mus musculus
Source: MSigDB 2026.2.Mm, Mammalian Phenotype Ontology

Members (13):
Alx1, Apaf1, Arl6, Dyrk2, Fgfr2, Foxc2, Gli2, Irf6, Lmo4, Ptch1, Tmem107, Trps1, Vax1

Set: MP_ABSENT_PRESPHENOID_BONE
absence of the anterior part of the body of the sphenoid bone in front of the basisphenoid; it is usually a separate bone in the young or fetus, but becomes a part of the sphenoid in the adult
Exact source: MP:0004449
